leptomeninges
Mus musculus, Alliance of Genome Resources curated wild-type expression

Identifier: EMAPA:36712
Parent terms: part of meninges
Child terms with annotated genes: arachnoid mater (8); pia mater (51)
Aspect: anatomical structure

Genes expressed here (25):
- Abca1 (ATP-binding cassette, sub-family A member 1): (TS23, RNA in situ) PMID:8617198
- Aif1 (allograft inflammatory factor 1): (TS22, immunohistochemistry) PMID:40934928
- Cyp1b1 (cytochrome P450, family 1, subfamily b, polypeptide 1): (TS22, RNA in situ) PMID:34321999
- Dag1 (dystroglycan 1): (TS24, immunohistochemistry) PMID:15351499
- Fktn (fukutin): (TS24, immunohistochemistry) PMID:15351499
- Hspg2 (perlecan (heparan sulfate proteoglycan 2)): (TS21, immunohistochemistry) PMID:10579729
- Igf2r (insulin-like growth factor 2 receptor): (TS25, RNA in situ) PMID:1319896
- Islr (immunoglobulin superfamily containing leucine-rich repeat): (TS22, RNA in situ) PMID:34321999
- Kdr (kinase insert domain protein receptor): (TS22, RNA in situ) PMID:7647376; (TS23, RNA in situ) PMID:7647376
- Lepr (leptin receptor): (TS22, RNA in situ) PMID:10711499; (TS24, RNA in situ) PMID:10711499; 1 more
- Lgals1 (lectin, galactose binding, soluble 1): (TS22, RNA in situ) PMID:34321999
- Lpar1 (lysophosphatidic acid receptor 1): (TS28, RNA in situ) PMID:30847983
- Lpar2 (lysophosphatidic acid receptor 2): (TS28, RNA in situ) PMID:30847983
- Lpar4 (lysophosphatidic acid receptor 4): (TS28, RNA in situ) PMID:30847983
- Lpar6 (lysophosphatidic acid receptor 6): (TS28, RNA in situ) PMID:30847983
- M6pr (mannose-6-phosphate receptor, cation dependent): (TS25, RNA in situ) PMID:1319896
- Mrc1 (mannose receptor, C type 1): (TS22, immunohistochemistry) PMID:40934928
- Ptgds (prostaglandin D2 synthase (brain)): (TS24, RNA in situ) PMID:32857879
- Ric8a (RIC8 guanine nucleotide exchange factor A): (TS22, immunohistochemistry) PMID:29380551
- Tec (tec protein tyrosine kinase): (TS22, RNA in situ) PMID:9419413; (TS26, RNA in situ) PMID:9419413
- Tek (TEK receptor tyrosine kinase): (TS22, RNA in situ) PMID:7647376; (TS23, RNA in situ) PMID:7647376
- Tgfbi (transforming growth factor, beta induced): (TS22, RNA in situ) PMID:10913330; (TS23, RNA in situ) PMID:10913330
- Thbd (thrombomodulin): (TS22, immunohistochemistry) PMID:28306049; (TS25, immunohistochemistry) PMID:28306049; 5 more
- Tie1 (tyrosine kinase with immunoglobulin-like and EGF-like domains 1): (TS23, RNA in situ) PMID:7647376; (TS22, RNA in situ) PMID:7647376
- Vwf (Von Willebrand factor): (TS22, immunohistochemistry) PMID:1630810

Further genes annotated to more specific terms (49):
- Agrn (agrin)
- Aldh1a2 (aldehyde dehydrogenase family 1, subfamily A2)
- Anxa7 (annexin A7)
- Arx (aristaless related homeobox)
- Atp1a2 (ATPase, Na+/K+ transporting, alpha 2 polypeptide)
- Bmp7 (bone morphogenetic protein 7)
- Ccdc85c (coiled-coil domain containing 85C)
- Col15a1 (collagen, type XV, alpha 1)
- Col1a1 (collagen, type I, alpha 1)
- Col1a2 (collagen, type I, alpha 2)
- Col4a1 (collagen, type IV, alpha 1)
- Cp (ceruloplasmin)
- Cyp26b1 (cytochrome P450, family 26, subfamily b, polypeptide 1)
- Efnb1 (ephrin B1)
- Emx2 (empty spiracles homeobox 2)
- Fabp7 (fatty acid binding protein 7, brain)
- Flot1 (flotillin 1)
- Flot2 (flotillin 2)
- Gja1 (gap junction protein, alpha 1)
- Gjb2 (gap junction protein, beta 2)
- Gpx4 (glutathione peroxidase 4)
- Gpx7 (glutathione peroxidase 7)
- Grn (granulin)
- Lamc1 (laminin, gamma 1)
- Lamc3 (laminin gamma 3)
- Lrp10 (low-density lipoprotein receptor-related protein 10)
- Maob (monoamine oxidase B)
- Map2 (microtubule-associated protein 2)
- Marcks (myristoylated alanine rich protein kinase C substrate)
- Mbp (myelin basic protein)
- Mtss2 (MTSS I-BAR domain containing 2)
- Neo1 (neogenin)
- Nes (nestin)
- Nid2 (nidogen 2)
- Nrg1 (neuregulin 1)
- Ntrk2 (neurotrophic tyrosine kinase, receptor, type 2)
- Odr4 (odr4 GPCR localization factor homolog)
- Oprk1 (opioid receptor, kappa 1)
- Ostf1 (osteoclast stimulating factor 1)
- Pdgfc (platelet-derived growth factor, C polypeptide)
- Rgmb (repulsive guidance molecule family member B)
- Sema6a (sema domain, transmembrane domain (TM), and cytoplasmic domain, (semaphorin) 6A)
- Sparc (secreted acidic cysteine rich glycoprotein)
- Synm (synemin, intermediate filament protein)
- Tjp1 (tight junction protein 1)
- Unc5b (unc-5 netrin receptor B)
- Vim (vimentin)
- Vtn (vitronectin)
- Yap1 (yes-associated protein 1)
